Phenotype: Elevated muscle fiber laminin alpha 5 expression
Species: Homo sapiens
Database: Human Phenotype Ontology gene annotations
Description: A decreased amount of laminin alpha-5 in muscle tissue. This feature can be shown by immunohistochemistry or Western blotting of muscle tissue. Laminin subunit alpha-5 is a protein encoded by the LAMA5 gene.
Identifier: HP:6000659
Parent terms: is a Abnormal muscle fiber protein expression

Genes with this phenotype in their diseases (1):
- LAMA2 (laminin subunit alpha 2): muscular dystrophy, limb-girdle, autosomal recessive 23 (OMIM:618138)
